Organism: Saccharomyces cerevisiae S288C
Source: Gene Ontology annotations
Aspect: molecular function
Evidence codes: IBA biological aspect of ancestor

Genes annotated directly (3):
- RTT101 (cullin RTT101): enables, IBA
- CUL3 (cullin CUL3): enables, IBA
- CDC53 (cullin CDC53): enables, IBA

GO term: ubiquitin ligase complex scaffold activity
The binding activity of a molecule that brings together an ubiquitin ligase and an ubiquitin ligase-substrate adaptor, permitting those molecules to function in a coordinated way.
Identifier: GO:0160072
Parent terms: is a protein complex scaffold activity
